Disease: developmental and epileptic encephalopathy 5
Species: Xenopus laevis
Database: Alliance of Genome Resources disease annotations
Description: A developmental and epileptic encephalopathy characterized by global developmental delay and onset in the first months of life of tonic seizures or infantile spasms that has material basis in heterozygous mutation in the SPTAN1 gene on chromosome 9q34.
Identifier: DOID:0080438
Synonyms: DEE5; early infantile epileptic encephalopathy 5; EIEE5
Parent terms: is a early infantile epileptic encephalopathy; is a autosomal dominant disease; is a developmental and epileptic encephalopathy
Evidence codes: IEA electronic annotation

Associated genes (2):
- sptan1.S (spectrin, alpha, non-erythrocytic 1 S homeolog): implicated via orthology, IEA based on SPTAN1 (Hsa)
- sptan1.L (spectrin, alpha, non-erythrocytic 1 L homeolog): implicated via orthology, IEA based on SPTAN1 (Hsa)
